Transcription factor: HBP1 (HMG-box transcription factor 1)
Species: Homo sapiens
Database: ChEA3 tissue library, endocrine glands
Content: genes co-expressed with the factor in samples of this tissue

Co-expressed genes (300):
ZNF441, RAB8B, SLC19A2, MKLN1, ZNF627, ARRDC3, SRPK2, ARRDC4, ZBTB10, RP4-814D15.1, RP11-272L13.4, TET1P1, MAGEA12, FERMT2, ZNF433, ARL5B, RCOR1, ZFYVE1, SUCLA2P2, NCR3LG1, RP11-1070B7.2, LAMP2, PPP1R12A, GPR3, RP11-225N10.3,
MAGEA1, RALGAPA1P1, RBM15, MTND4P32, ZBTB11, ARHGAP5, RAD17P2, ZNF887P, MAGEC2, ZNF324, SOCS4, RP11-30H9.1, CTBP2P8, AC073091.2, CXADR, MCM7, RASAL2, AKAP9, GPNMB, RRAGD, PTGS2, NUP58, RP11-959I15.1, CHD1, NUFIP2,
AHR, CELF1, KLF10, RBM24, MAGEA9B, MTND5P26, BRAF, ZBTB34, TIPARP, FBXO33, RP11-673E1.3, CTD-2540L5.9, RPL21P121, MAGEA2, KRT18P54, MAGEA2B, NUP153, DYRK3, RRN3, PSEN1, RP11-235P11.1, IFRD1, MYH13, RLF, CFHR3,
YES1, RPL23AP30, VCX3A, PHB1P12, HMGB1P14, RP11-272L13.2, RP11-406H23.5, REV3L, LIN54, RP11-1070B7.3, MFAP3, SLC39A14, ZNF680P1, RBL1, EGFL6, ADAM20, THAP12P3, ELL, KLHL15, PNRC2, RP11-393I2.2, USP36, UFM1, PTAR1, KLHL11,
ZNF44, MAGEA3, NPAT, AC004980.7, SPAG9, MTPN, ZNF805, SEPTIN7P6, PWWP2A, ZNF136, PEX13, CSAG1, ZNF146, NEU1, RP3-407E4.4, MDFIC, CTD-2561J22.2, KLHL26, HRK, ZNF644, H2AC15, KCTD7, RBM27, ZNF625-ZNF20, VAPA,
ZNF844, YWHAG, SMURF1, AC004980.10, ZNF700, MTATP6P19, PDHA1P1, SGPP1, MTCYBP32, EPHA5, KRASP1, RPL7AP65, OTOGL, HDGFL1, PANK3, ZNF649, SHOX2, CRYZP1, GCNT1P2, ZNF394, GNG12, PAGE2, LPIN2, H4C4, ADAM17,
CCNT1, GAPVD1, ZNF800, RLIM, H4C14, WDR49, MARK2P8, FAM111B, NBPF26, ZNF654, UHRF2, ZNF35, H2AC16, RPRD1B, AMD1, ODC1, KLHDC10, B3GNT5, PPP1R15A, GARRE1, ZNF398, RP11-18B3.2, BAZ1B, OCLM, ZNF473,
M6PR, CTDSPL2, ILRUN, KPNA4, PPP1R3C, TYRO3P, LCORL, PI4K2A, CLDND1, SYNJ1, ZNF776, MMP16, SDCBP, AC002075.3, RP11-160A9.3, ZNF878, HACD2, LBP, ZNF367, RPS6KA3, TMEM38B, OR2L1P, RP11-753G20.2, TXNIP, RP11-335E8.1,
CDC42, ZNF14, RP11-330M2.4, RP11-39C10.1, PPM1AP1, VMA21, LEMD3, ZNF184, ATP6V1D, ZNF350, ARF1P3, H2AC11, ARL13B, CTB-152G17.5, RP13-228J13.6, RP11-403B2.10, ZKSCAN8, HNRNPA1P29, CD70, MEX3C, ZNF155, DSCR4, RP11-575G13.2, HIF1A, MXD1,
SAR1A, SOS2, RP3-406C18.2, MRPS18BP2, ISL2, FANCB, PRL, HECTD2, DUTP2, ZNF300, MTCO2P19, AGFG1, GLULP6, TXNDC16, RP11-114M5.1, USP37, AC009541.1, PLEKHF2, EZH2, FRAT2, RAB9BP1, CCNT2, RP11-767N6.2, FRYL, VDAC1P12,
SCML1, DDX18P1, RP11-1012A1.7, RP1-224A6.8, DDX6, GEM, ZNF292, USP12, COX6A1P2, PAXBP1, XRCC2, GNAT3, ATAD2, H1-4, RP11-109N23.5, ATP6V1B2, PNP, VEZF1, PDE12, NOTCH2NLA, TRPC4, LTN1, RP11-259G18.2, B3GNT2, AC006539.3,
WNT16, H2BC17, MEF2A, TAF9, EIF4EP1, SKIL, LIN7C, CTD-2522E6.4, XRCC3, ARL8B, CBL, CHD8, HES4, ZNF443, CTD-2269E23.2, FHIP1A, CDK14, AC011242.5, KBTBD11-OT1, FEM1C, ATP6V1A, ANKHD1, CDKN2AIP, DTL, KLHL25
